# Yu-Kury neurodevelopmental syndrome

Organism: Caenorhabditis elegans
Source: Alliance of Genome Resources disease annotations
Evidence codes: IEA electronic annotation

An autosomal dominant intellectual developmental disorder characterized by developmental delay, speech delay, motor delay, and intellectual disability that has material basis in heterozygous mutation in the PSMC5 gene on chromosome 12q23.

Associated genes (2):
- F56F11.4 (AAA+ ATPase domain-containing protein): implicated via orthology, IEA based on PSMC5 (Hsa)
- rpt-6 (26S proteasome regulatory subunit 8): implicated via orthology, IEA based on PSMC5 (Hsa)

Identifier: DOID:0070695
Parent terms: is a autosomal dominant intellectual developmental disorder
